GO term: dCDP biosynthetic process
Species: Schizosaccharomyces pombe
Database: Gene Ontology annotations
Description: The chemical reactions and pathways resulting in the formation of dCDP, deoxycytidine 5'-diphosphate.
Identifier: GO:0006240
Synonyms: dCDP anabolism; dCDP biosynthesis; dCDP formation; dCDP synthesis
Parent terms: is a deoxyribonucleoside diphosphate biosynthetic process; is a pyrimidine deoxyribonucleoside diphosphate biosynthetic process; is a pyrimidine deoxyribonucleotide biosynthetic process; is a dCDP metabolic process
Aspect: biological process
Evidence codes: IDA direct assay

Genes annotated directly (3):
- cdc22 (ribonucleoside reductase large subunit Cdc22): involved in, IDA PMID:16317005
- spd1 (ribonucleotide reductase (RNR) inhibitor): involved in, IDA PMID:16317005
- suc22 (ribonucleotide reductase small subunit Suc22): involved in, IDA PMID:16317005
